Organism: Homo sapiens
Source: Probes & Drugs

Targets (5):
- CYP2D6 (cytochrome P450 family 2 subfamily D member 6 (gene/pseudogene)): biochemical pActivity 4.37
- KCNH2 (potassium voltage-gated channel subfamily H member 2): cellular pActivity 4.25
- OPRD1 (opioid receptor delta 1): agonist; biochemical pActivity 8.57; cellular pActivity 7.8; drug target
- OPRK1 (opioid receptor kappa 1): agonist; biochemical pActivity 7.6
- OPRM1 (opioid receptor mu 1): agonist; biochemical pActivity 7.74

Compound: ADL-5747
